Organism: Homo sapiens
Source: Harmonizome dataset HMDB Metabolites of Enzymes
Set type: metabolite
Association: protein-metabolite associations by manual literature curation
Measurement: association by literature curation

Genes (34):
APOA1 APOA4 APOA5 APOB APOC3 APOE CD36 CEL CES1 CETP CPT1A CPT1B CPT2 DGAT1 DGAT2 LIPA LIPC LIPE LIPF LIPG LPL MGLL MOGAT1 MOGAT2 MOGAT3
MTTP P4HB PLB1 PNLIP PNLIPRP1 PNLIPRP2 PNPLA3 PNPLA4 SLC27A1

Set: TG(16:1(9Z)/22:5(7Z,10Z,13Z,16Z,19Z)/22:1(13Z))
Link: http://www.hmdb.ca/metabolites/HMDB49012
